microRNA set: SWI/SNF complex (GO:0016514)
Species: Homo sapiens
Database: miEAA, GO Annotations indirect mature

microRNAs (614):
hsa-miR-106a-5p hsa-miR-33b-5p hsa-miR-6745 hsa-miR-615-3p hsa-miR-200a-5p hsa-miR-335-5p hsa-miR-590-5p hsa-miR-6875-3p hsa-miR-6734-3p hsa-miR-4705 hsa-miR-302c-5p hsa-miR-3188 hsa-miR-331-3p hsa-miR-212-3p hsa-miR-4698 hsa-miR-4748 hsa-miR-7111-5p hsa-miR-195-5p hsa-miR-4789-5p hsa-miR-543 hsa-miR-203a-3p hsa-miR-3672 hsa-miR-6887-5p hsa-miR-3202 hsa-miR-34b-3p
hsa-miR-520g-3p hsa-miR-378g hsa-miR-6887-3p hsa-miR-129-5p hsa-miR-326 hsa-miR-4499 hsa-miR-4467 hsa-miR-6841-3p hsa-miR-519c-3p hsa-miR-6870-3p hsa-miR-6870-5p hsa-miR-544a hsa-miR-744-5p hsa-miR-4741 hsa-miR-329-5p hsa-miR-6728-3p hsa-miR-486-3p hsa-miR-196a-3p hsa-miR-4311 hsa-miR-18a-3p hsa-miR-5682 hsa-miR-6780b-5p hsa-miR-3973 hsa-miR-6510-3p hsa-miR-4306
hsa-miR-6831-5p hsa-miR-18a-5p hsa-miR-185-5p hsa-miR-7110-3p hsa-miR-1229-3p hsa-miR-19a-5p hsa-miR-4477a hsa-miR-4526 hsa-miR-4708-3p hsa-miR-29a-5p hsa-miR-3177-5p hsa-miR-5588-5p hsa-miR-5698 hsa-miR-6818-3p hsa-miR-5088-3p hsa-miR-519b-3p hsa-miR-557 hsa-miR-6513-5p hsa-miR-4488 hsa-miR-30e-5p hsa-miR-204-5p hsa-miR-8066 hsa-miR-4723-3p hsa-miR-1224-3p hsa-miR-6751-5p
hsa-miR-548ap-3p hsa-miR-181a-2-3p hsa-miR-548x-3p hsa-miR-182-5p hsa-miR-6079 hsa-miR-6808-5p hsa-miR-548aj-3p hsa-miR-4325 hsa-miR-506-3p hsa-miR-3185 hsa-miR-6876-5p hsa-miR-106b-5p hsa-miR-6735-5p hsa-miR-1827 hsa-miR-6822-5p hsa-miR-3152-3p hsa-miR-6878-5p hsa-miR-3909 hsa-miR-135a-3p hsa-miR-7-2-3p hsa-miR-125b-5p hsa-miR-153-3p hsa-miR-3975 hsa-miR-892a hsa-miR-4747-5p
hsa-miR-448 hsa-miR-552-5p hsa-miR-32-5p hsa-miR-644a hsa-miR-98-3p hsa-miR-520h hsa-miR-3160-3p hsa-miR-1295a hsa-miR-216a-5p hsa-miR-4663 hsa-miR-6856-5p hsa-miR-6766-5p hsa-miR-148b-3p hsa-miR-4721 hsa-miR-6828-5p hsa-miR-6810-5p hsa-miR-623 hsa-miR-33a-5p hsa-miR-92a-2-5p hsa-miR-3686 hsa-miR-4799-3p hsa-miR-127-5p hsa-miR-6077 hsa-miR-31-5p hsa-miR-944
hsa-miR-30d-5p hsa-miR-664a-3p hsa-miR-490-3p hsa-miR-3944-5p hsa-miR-92a-3p hsa-miR-548aa hsa-miR-4284 hsa-miR-424-3p hsa-miR-3173-3p hsa-miR-4652-3p hsa-miR-1252-5p hsa-miR-4772-3p hsa-miR-642a-5p hsa-miR-7-1-3p hsa-miR-485-3p hsa-miR-124-3p hsa-miR-3622a-5p hsa-miR-6499-3p hsa-let-7c-5p hsa-miR-876-3p hsa-miR-4719 hsa-miR-4447 hsa-miR-4486 hsa-miR-6516-5p hsa-miR-376a-2-5p
hsa-miR-4476 hsa-miR-877-3p hsa-miR-6511a-5p hsa-miR-6783-5p hsa-miR-3611 hsa-miR-128-3p hsa-miR-5583-5p hsa-miR-5584-3p hsa-miR-6891-5p hsa-miR-6795-5p hsa-miR-3941 hsa-miR-576-3p hsa-miR-329-3p hsa-miR-3149 hsa-miR-143-3p hsa-miR-5692a hsa-miR-139-5p hsa-miR-6823-5p hsa-miR-4667-3p hsa-miR-324-3p hsa-miR-6864-3p hsa-miR-4493 hsa-miR-3128 hsa-miR-3614-5p hsa-miR-6750-5p
hsa-miR-6721-5p hsa-miR-4504 hsa-miR-6857-5p hsa-miR-628-5p hsa-miR-4768-5p hsa-miR-3529-3p hsa-miR-4656 hsa-miR-1275 hsa-miR-4726-5p hsa-miR-6088 hsa-miR-376a-5p hsa-miR-4260 hsa-miR-1185-2-3p hsa-miR-3680-3p hsa-miR-7160-5p hsa-miR-873-5p hsa-miR-650 hsa-miR-141-3p hsa-miR-6748-3p hsa-miR-4327 hsa-miR-613 hsa-miR-135b-3p hsa-miR-7844-5p hsa-miR-4518 hsa-miR-665
hsa-miR-19b-1-5p hsa-miR-3615 hsa-miR-330-5p hsa-miR-600 hsa-miR-6512-5p hsa-miR-4713-5p hsa-let-7f-1-3p hsa-miR-376c-3p hsa-miR-5191 hsa-miR-146a-5p hsa-miR-6872-3p hsa-miR-4303 hsa-miR-25-3p hsa-miR-17-3p hsa-miR-7977 hsa-miR-8063 hsa-miR-493-3p hsa-miR-92b-3p hsa-let-7b-3p hsa-miR-5195-3p hsa-miR-6722-3p hsa-miR-29a-3p hsa-miR-140-3p hsa-miR-4803 hsa-miR-548ah-3p
hsa-miR-4528 hsa-miR-7162-5p hsa-miR-6867-5p hsa-miR-218-5p hsa-miR-374a-5p hsa-miR-3613-5p hsa-miR-3613-3p hsa-miR-9500 hsa-miR-100-5p hsa-miR-548j-3p hsa-miR-29b-3p hsa-miR-19b-3p hsa-miR-4652-5p hsa-miR-5702 hsa-miR-3175 hsa-miR-1910-3p hsa-miR-4329 hsa-miR-181b-5p hsa-miR-363-3p hsa-miR-126-5p hsa-miR-1226-5p hsa-miR-1260b hsa-miR-6859-5p hsa-miR-548h-3p hsa-miR-4649-3p
hsa-miR-548d-3p hsa-miR-4316 hsa-miR-203a-5p hsa-miR-3130-3p hsa-miR-409-3p hsa-miR-605-5p hsa-miR-6769b-5p hsa-miR-4289 hsa-miR-576-5p hsa-miR-7843-5p hsa-miR-10b-5p hsa-miR-145-5p hsa-miR-6795-3p hsa-miR-4318 hsa-miR-493-5p hsa-miR-20a-5p hsa-miR-5189-5p hsa-miR-223-3p hsa-miR-1251-3p hsa-miR-23b-3p hsa-miR-4666a-3p hsa-miR-181c-5p hsa-miR-15b-5p hsa-miR-3976 hsa-miR-6772-5p
hsa-let-7i-3p hsa-miR-885-3p hsa-miR-494-3p hsa-miR-93-5p hsa-miR-4691-5p hsa-miR-16-5p hsa-miR-1909-3p hsa-miR-7153-5p hsa-miR-3176 hsa-miR-3926 hsa-miR-324-5p hsa-miR-24-3p hsa-miR-3150a-3p hsa-miR-6830-5p hsa-miR-940 hsa-miR-4750-3p hsa-miR-3140-5p hsa-miR-362-3p hsa-miR-3150b-3p hsa-miR-6846-5p hsa-miR-6738-3p hsa-miR-4520-5p hsa-miR-146b-5p hsa-miR-519d-3p hsa-miR-4770
hsa-miR-92a-1-5p hsa-miR-6748-5p hsa-miR-6777-5p hsa-miR-200b-5p hsa-miR-3664-3p hsa-miR-214-5p hsa-miR-20b-5p hsa-miR-17-5p hsa-miR-206 hsa-miR-3183 hsa-miR-671-5p hsa-miR-6884-5p hsa-miR-199a-5p hsa-miR-4723-5p hsa-miR-619-3p hsa-miR-4774-5p hsa-miR-2110 hsa-let-7a-2-3p hsa-miR-19a-3p hsa-miR-193b-3p hsa-miR-643 hsa-miR-7162-3p hsa-miR-7111-3p hsa-miR-532-3p hsa-miR-4472
hsa-miR-3179 hsa-miR-4436b-3p hsa-miR-6893-5p hsa-miR-561-5p hsa-miR-6128 hsa-miR-149-5p hsa-let-7a-3p hsa-miR-548n hsa-miR-4271 hsa-miR-4328 hsa-miR-7113-5p hsa-miR-197-3p hsa-miR-455-3p hsa-miR-539-3p hsa-miR-609 hsa-miR-222-5p hsa-miR-548am-3p hsa-miR-583 hsa-miR-4282 hsa-miR-527 hsa-miR-6769b-3p hsa-miR-4277 hsa-miR-4446-3p hsa-miR-130b-3p hsa-let-7e-5p
hsa-miR-6860 hsa-miR-765 hsa-miR-6836-5p hsa-miR-4743-3p hsa-miR-4525 hsa-miR-6507-3p hsa-miR-6807-5p hsa-miR-544b hsa-miR-194-5p hsa-miR-2681-5p hsa-miR-378a-3p hsa-miR-412-3p hsa-miR-3126-3p hsa-miR-1303 hsa-miR-6888-5p hsa-miR-1294 hsa-miR-6134 hsa-miR-191-3p hsa-miR-585-5p hsa-miR-211-5p hsa-miR-4429 hsa-miR-548aq-3p hsa-miR-4693-5p hsa-miR-192-3p hsa-miR-4639-3p
hsa-miR-142-3p hsa-miR-4644 hsa-miR-340-5p hsa-miR-1-3p hsa-miR-186-5p hsa-miR-611 hsa-miR-192-5p hsa-miR-4793-3p hsa-miR-769-3p hsa-miR-7109-3p hsa-let-7a-5p hsa-miR-3135b hsa-miR-382-3p hsa-miR-4483 hsa-miR-4487 hsa-miR-1266-5p hsa-miR-1200 hsa-miR-3125 hsa-miR-4699-5p hsa-miR-7109-5p hsa-miR-3688-5p hsa-miR-30b-5p hsa-miR-5196-5p hsa-miR-4640-5p hsa-miR-4784
hsa-miR-2116-3p hsa-miR-4768-3p hsa-miR-4659b-3p hsa-miR-8485 hsa-miR-144-3p hsa-miR-151b hsa-miR-3618 hsa-miR-30c-5p hsa-miR-3187-5p hsa-miR-6833-3p hsa-miR-675-5p hsa-miR-320a-3p hsa-miR-1185-1-3p hsa-miR-3131 hsa-miR-6132 hsa-miR-603 hsa-miR-3158-3p hsa-miR-6889-5p hsa-miR-99a-5p hsa-miR-6840-3p hsa-miR-5572 hsa-miR-138-2-3p hsa-let-7f-2-3p hsa-miR-101-3p hsa-miR-526b-3p
hsa-miR-3692-5p hsa-miR-6071 hsa-miR-381-3p hsa-miR-6868-5p hsa-let-7f-5p hsa-miR-363-5p hsa-miR-8065 hsa-miR-6814-3p hsa-miR-29c-3p hsa-miR-200a-3p hsa-miR-450a-2-3p hsa-miR-802 hsa-miR-6749-3p hsa-miR-1184 hsa-miR-6769a-5p hsa-miR-519a-3p hsa-miR-150-5p hsa-miR-488-3p hsa-miR-873-3p hsa-miR-3936 hsa-miR-2467-5p hsa-miR-1237-5p hsa-miR-670-5p hsa-miR-1182 hsa-miR-7114-3p
hsa-miR-21-5p hsa-miR-34a-5p hsa-miR-4684-5p hsa-miR-4632-5p hsa-miR-6508-3p hsa-miR-612 hsa-miR-548ae-3p hsa-miR-5010-5p hsa-miR-6832-3p hsa-miR-3144-5p hsa-miR-320d hsa-miR-205-3p hsa-miR-8070 hsa-miR-432-3p hsa-miR-5584-5p hsa-miR-328-3p hsa-miR-3916 hsa-miR-1178-5p hsa-miR-4695-5p hsa-miR-4695-3p hsa-miR-4446-5p hsa-miR-891a-3p hsa-miR-524-3p hsa-miR-1287-5p hsa-miR-181d-5p
hsa-miR-6770-3p hsa-miR-4451 hsa-miR-937-5p hsa-miR-4490 hsa-miR-6879-5p hsa-miR-525-3p hsa-miR-6806-3p hsa-miR-518a-5p hsa-miR-3191-3p hsa-miR-98-5p hsa-miR-6803-5p hsa-miR-4474-3p hsa-miR-3119 hsa-miR-570-3p hsa-miR-3190-3p hsa-miR-383-3p hsa-miR-548z hsa-miR-520f-5p hsa-miR-4697-5p hsa-miR-4533 hsa-miR-183-5p hsa-miR-450b-5p hsa-miR-330-3p hsa-miR-196a-5p hsa-miR-106b-3p
hsa-miR-6885-5p hsa-miR-548l hsa-miR-5571-5p hsa-miR-558 hsa-miR-367-3p hsa-miR-1205 hsa-miR-548t-3p hsa-miR-296-3p hsa-miR-507 hsa-miR-4755-5p hsa-miR-155-5p hsa-miR-1293 hsa-miR-132-3p hsa-miR-6876-3p hsa-miR-582-5p hsa-miR-605-3p hsa-miR-3912-3p hsa-miR-3158-5p hsa-miR-423-3p hsa-miR-5089-5p hsa-miR-15a-5p hsa-miR-107 hsa-miR-1256 hsa-miR-3182 hsa-miR-143-5p
hsa-miR-8077 hsa-miR-3927-3p hsa-miR-377-3p hsa-miR-3938 hsa-miR-425-5p hsa-miR-484 hsa-miR-545-5p hsa-miR-215-5p hsa-miR-221-3p hsa-miR-6872-5p hsa-miR-6873-5p hsa-miR-642b-5p hsa-miR-3616-3p hsa-miR-548ac hsa-miR-564 hsa-miR-589-5p hsa-miR-19b-2-5p hsa-miR-26a-5p hsa-miR-578 hsa-miR-6873-3p hsa-miR-6730-5p hsa-miR-6756-5p hsa-miR-7-5p hsa-miR-548bb-3p hsa-miR-7854-3p
hsa-miR-3612 hsa-miR-5681a hsa-miR-6817-3p hsa-miR-93-3p hsa-miR-6852-3p hsa-miR-6728-5p hsa-miR-4720-5p hsa-miR-320b hsa-miR-4659a-3p hsa-miR-6890-3p hsa-let-7g-3p hsa-miR-485-5p hsa-miR-4642 hsa-miR-483-5p hsa-miR-1258 hsa-miR-516a-3p hsa-miR-626 hsa-miR-137-3p hsa-miR-450b-3p hsa-miR-4324 hsa-miR-3143 hsa-miR-5193 hsa-miR-151a-5p hsa-miR-3920 hsa-miR-26b-5p
hsa-miR-3923 hsa-miR-5006-3p hsa-miR-4501 hsa-miR-1470 hsa-let-7b-5p hsa-miR-516b-3p hsa-miR-6848-5p hsa-miR-3129-3p hsa-miR-181a-5p hsa-miR-30a-5p hsa-miR-103a-3p hsa-miR-6074 hsa-miR-138-5p hsa-miR-6752-3p hsa-miR-1180-5p hsa-miR-1226-3p hsa-miR-342-5p hsa-miR-2276-3p hsa-miR-373-3p hsa-miR-4675 hsa-miR-1285-3p hsa-miR-4665-5p hsa-miR-3910 hsa-miR-942-5p hsa-miR-1307-3p
hsa-miR-1290 hsa-miR-92b-5p hsa-miR-602 hsa-miR-328-5p hsa-miR-6758-5p hsa-miR-6763-5p hsa-miR-320c hsa-miR-6792-3p hsa-miR-4464 hsa-miR-199a-3p hsa-miR-4725-3p hsa-miR-656-3p hsa-miR-3928-5p hsa-miR-222-3p
